Organism: Caenorhabditis elegans
Source: WormBase phenotype annotations

Genes whose perturbation gives this phenotype (1):
- lon-2 (LONg): (allele) WB:WBVar00143398

Phenotype: bursa elongated
The length of the adult male tail, including the lateral fan and rays, is extended compared to control.
Identifier: WBPhenotype:0000444
Parent terms: is a bursa morphology variant
